Gene list: A704_KIDNEY
Species: Homo sapiens
Database: Harmonizome dataset CCLE Cell Line Proteomics
Description: Renal Cell Carcinoma cell line (Cancer Cell Line Encyclopedia)
Link: https://depmap.org/portal/cell_line/A704_KIDNEY
Set type: cell line
Association: gene-cell line associations by differential expression of genes across cell lines
Measurement: protein expression by mass spectrometry

Genes (334):
NAALADL2, WIPF1, TUT7, AMZ2, STK35, PARD3B, IFITM3, NAB1, AP4E1, CST6, ZBTB43, FBXL6, PAPOLA, MICB, ERAL1, STON2, NCOA6, APOC3, POLD3, ANKRD13D, ARL6IP1, SLC25A35, BORCS6, IQCN, FAM185A,
GLRX5, HBD, TRIM33, TMEM168, TADA3, BPNT1, BCAR3, CISD3, LDLR, LYSMD3, UBE2B, RAB31, GPCPD1, KIF2C, RPRD1A, ALDH4A1, NHERF2, NAGPA, TRAPPC2L, UBE2E1, PPIL3, CRNKL1, SAE1, RAD51, NPLOC4,
AP3M2, GTF3C6, SACK1H, A1CF, SACK1G, RFX1, TENT4A, BPHL, RIN3, AAMP, SCP2, PRKRA, CLK1, NEGR1, MCOLN1, SSU72, CCSER2, SLC1A5, SDHB, MTG1, SART3, DDX19B, SCN11A, MAN2A1, YME1L1,
LRRFIP1, HMGA1, SSR4, KYAT3, MLLT10, HAUS7, RIOK2, SFT2D2, NIBAN2, CHFR, PLEC, ANXA7, FAM110A, RBX1, ARFIP2, NCOA7, STT3A, MAN2B2, GMEB1, MYD88, CYB5B, ZFC3H1, PPP1R13L, NUDT5, SBDS,
SSH1, IFI16, CDC20, IFI27L2, KIF1C, ATXN7L3B, DCAF13, PRCC, THOC6, FIP1L1, IL17RA, AGPAT1, TFAM, TRIM27, FAM111B, VHL, RPIA, PEPD, SURF6, MTRFR, PMF1-BGLAP, LAGE3, CPSF7, SLC7A2, THYN1,
CNPY4, MRPS28, DTWD1, PLEK, ACP5, NFATC2, CDH11, SKA2, UQCC4, EIF3E, ZNF22, PHC3, HLA-A, ABLIM3, UNG, LCOR, PPM1L, SPINT1, ZNF185, APOBEC3D, MYO9B, TXNL4A, ARFIP1, PCK2, RNF2,
STEEP1, TTN, MTFR1, BPTF, ALKBH8, AKIRIN2, MED29, OCLN, BOD1L1, PSMA6, MED30, PHF23, CDA, MAP9, RECQL4, RPP21, PRIM2, RANBP6, SIAH2, H2BC14, NSRP1, GSPT2, NELFA, DGS2, POLD1,
CYRIA, INIP, ISCA2, RPS9, OSBPL5, BRD1, PAX1, COX6A1, ERCC6L, COX7A2L, HPS4, SUZ12, PDCD6IP, SF3A2, SH3PXD2A, NKAP, SNX17, S100A13, ATAD2, ATN1, RENBP, AKR1A1, NAA40, MTOR, CASP10,
MRPL39, PSMC6, TJP2, DLG3, CSRP3, TAF5, FILIP1L, GTF3C4, MSTO1, ATP5PD, NOS1AP, POLR1G, IQSEC2, GPD2, PIN1, CLUH, PDS5B, RMND5A, SHTN1, DSC2, MTMR9, PIP5K1A, DSN1, PSRC1, STK11,
DHTKD1, PHLDA3, PKP3, MRPL52, PHIP, TM7SF3, NME1, VSIG10, NFS1, CENPT, GLUL, NELFCD, ARHGAP12, CPNE3, MYO9A, DDX18, ACBD7, COG5, ILF2, CPE, TOMM7, SLC1A3, PRKAR2B, CEP83, WDR75,
EVI2B, HCFC1, USP14, PKP1, CHCHD4, FGFR2, EFHD2, GID4, MICOS10, CEL, ETHE1, PRELID3B, EDC3, USF2, BCL7A, TCP1, CSNK1D, SORL1, RACGAP1, NUDT14, PSMD3, SLAIN2, GPATCH4, MGMT, CCDC50,
POMK, NFKBIL1, CUL1, TP53I11, POLE3, TSTD1, ASF1A, CDH3, ZWINT, CNBP, DHCR7, PXK, SRSF10, SGO2, TMEM115, BDH1, KRT4, LYAR, EPB41L1, TRA2A, ATG5, HIBCH, GPC1, GNB3, NHSL1,
CIAPIN1, TGFB1I1, COPS2, BTK, NIPAL1, FOXK2, APLP2, TYW3, ALAS1, FRMD4A, SF3B3, GABPB1, MTERF4, CCNC, NOL8, SPRY1, PSAP, UQCR10, ZBTB7A, KLC4, CAPS, AGTRAP, PGRMC1, C2CD2L, WASHC4,
FIGNL1, IARS1, MCM5, GGT7, PPP5C, ADRM1, SGCE, MYORG, ISCU
